# esophagus squamous cell carcinoma

Organism: Rattus norvegicus
Source: Rat Genome Database disease ontology annotations
Evidence codes: IEP expression pattern; IMP mutant phenotype; ISO sequence orthology

An esophageal carcinoma that derives from epithelial squamous cells located in the esophagus.

Genes annotated directly (188):
- Abcc2: ISO from CTD PMID:21206495
- Adcyap1: ISO from CTD PMID:21517111
- Ajuba: ISO from CTD PMID:25151357
- Akt1: disease progression, ISO PMID:32642408
- Aldh2: ISO from CTD PMID:16639733
- Anxa1: ISO from CTD PMID:21517111
- Atm: disease progression, ISO PMID:17019709
- Atp1b2: ISO from CTD PMID:25129146
- Axin1: disease progression, ISO PMID:12771989
- Azgp1: disease progression, ISO PMID:28053542
- Azin1: ISO PMID:24302582
- B2m: ISO from CTD PMID:21517111
- Blvrb: ISO from CTD PMID:21517111
- Bmi1 (BMI1 proto-oncogene, polycomb ring finger): ISO PMID:21165554
- Bmp6: ISO PMID:22364398
- Brca1: ISO PMID:23749772
- Brca2: ISO PMID:21279724
- Bst2: disease progression, ISO PMID:26832883
- Bub1b: ISO from CTD PMID:18691855
- Ca1: ISO from CTD PMID:21517111
- Ca12: severity, ISO PMID:26316888
- Ca2 (carbonic anhydrase 2): ISO from CTD PMID:21517111
- Calr: ISO from CTD PMID:21517111 | ameliorates, ISO PMID:19684620; ISO PMID:23814025
- Capza1: ISO from CTD PMID:21517111
- Casp8: exacerbates, ISO PMID:31885720
- Cbx8: severity, ISO PMID:25197352
- Cchcr1: ISO from CTD PMID:29379198
- Ccnd1: ISO from CTD PMID:25151357
- Cdkn1a: ISO from CTD PMID:15375580
- Cdkn2a: ISO from CTD PMID:25151357
- Cdkn2b (cyclin-dependent kinase inhibitor 2B): ISO PMID:23361049
- Cfl1: ISO from CTD PMID:21517111
- Chrna5: ISO PMID:27610024 | susceptibility, ISO PMID:23844051
- Chrna7: ISO PMID:27610024 | disease progression, ISO PMID:33603170 | exacerbates, ISO PMID:33603170
- Chrnb4: ISO PMID:27610024
- Clic1 (CLIC family member 1): ISO from CTD PMID:21517111
- Clptm1l: ISO PMID:25480402 | susceptibility, ISO PMID:25007268; ISO PMID:26716642
- Col14a1: disease progression, ISO PMID:25050929
- Crabp1: ISO from CTD PMID:17438526
- Crebbp: ISO from CTD PMID:25151357
- Csf1r (colony stimulating factor 1 receptor): ISO PMID:32038997
- Cstb: ISO from CTD PMID:21517111
- Cxcr4: disease progression, ISO PMID:17171785
- Cyp1a1: ISO PMID:11860825
- Cyp1b1: IEP PMID:18618592
- Cyp24a1: susceptibility, ISO PMID:28362172
- Cyp26b1: ISO from CTD PMID:29379198
- Dab2ip: severity, ISO PMID:30464518
- Dcc: ISO from OMIM; ISO PMID:8187090
- Dido1: ISO from CTD PMID:30431698
- Dnmt3b: disease progression, ISO PMID:22213175
- Dpp4: ISO PMID:24789592
- Efnb2: ameliorates, ISO PMID:29190834 | exacerbates, ISO PMID:31885720 | severity, ISO PMID:17611172
- Egfr: ISO from CTD PMID:21947696 | severity, ISO PMID:10385363
- Ehmt1: ISO PMID:24805087 | disease progression, ISO PMID:24649311
- Ehmt2: disease progression, ISO PMID:24805087
- Ep300: ISO from CTD PMID:17965222
- Epb41l3 (erythrocyte membrane protein band 4.1-like 3): disease progression, ISO PMID:25050929
- Ephb4: exacerbates, ISO PMID:31885720
- Erbb4: disease progression, ISO PMID:18000820 | susceptibility, ISO PMID:24916311
- Ercc1: treatment, ISO PMID:23263828
- Ezh2: disease progression, ISO PMID:21165554; ISO PMID:25613619
- Fanca: ISO PMID:21279724
- Fap: ISO PMID:24789592
- Fasn: ISO from CTD PMID:29379198
- Fat1: ISO PMID:24590895; ISO from CTD PMID:25151357; ISO PMID:29365412
- Fat2: ISO from CTD PMID:25151357
- Fat3: ISO from CTD PMID:25151357
- Fat4: ISO from CTD PMID:25151357
- Fbxw7: ISO from CTD PMID:25151357
- Fes (FES proto-oncogene, tyrosine kinase): exacerbates, ISO PMID:24936140
- Fgfr4: treatment, ISO PMID:25989802
- Fkbp1a: ISO from CTD PMID:21517111
- Foxa1: onset, ISO PMID:27050876; ISO PMID:29788741
- Fubp1: ISO PMID:32481602 | exacerbates, ISO PMID:26490982
- Gdi2: ISO from CTD PMID:21517111
- Glo1: ISO from CTD PMID:21517111
- Gpx3: disease progression, ISO PMID:25050929; ISO PMID:30018730
- Grb7: exacerbates, ISO PMID:10797316
- Gstm1: ISO PMID:11860825; ISO PMID:25432134
- Gsto1 (glutathione S-transferase omega 1): ISO from CTD PMID:21517111
- Gstp1: ISO PMID:17916905
- Gstt1: ISO from CTD PMID:17173682; ISO PMID:17916905; ISO PMID:25432134
- H19: ISO from CTD PMID:32739445
- Hif1a: ISO from CTD PMID:17201171
- Hmgb1: ISO from CTD PMID:21517111
- Hmgn5: ISO from CTD PMID:28914995
- Hoxb7 (homeo box B7): severity, ISO PMID:26076456
- Hspa5: ISO from CTD PMID:21517111
- Htra1: ameliorates, ISO PMID:23079781 | exacerbates, ISO PMID:23079781
- Idh2: severity, ISO PMID:32367071
- Jak2: severity, ISO PMID:32158193
- Junb: ISO PMID:19758438 | exacerbates, ISO PMID:30227324
- Kat2b: ISO PMID:19525977
- Kdm4c: severity, ISO PMID:24224128 | susceptibility, ISO PMID:15805246
- Kdm5b: severity, ISO PMID:22534467
- Kdm6a: ISO from CTD PMID:25151357; ISO PMID:31804468 | ameliorates, ISO PMID:29351209
- Kmt2c: ISO from CTD PMID:25151357; ISO PMID:25151357
- Kmt2d: ISO from CTD PMID:25151357; ISO PMID:25151357; ISO PMID:29532228
- Krt13: ISO from CTD PMID:21517111
- Krt14: ISO from CTD PMID:16543248
- Krt16: IEP PMID:8950218
- Krt17: ISO from CTD PMID:21517111
- Krt19: ISO from CTD PMID:21517111
- Krt7 (keratin 7): disease progression, ISO PMID:29788741
- Loxl2: ISO from CTD PMID:24716982
- Lta: ISO from CTD PMID:29379198
- Lzts1: ISO from OMIM; ISO from ClinVar PMID:25741868
- Mad2l1: ISO from CTD PMID:18691855
- Map3k1: sexual dimorphism, ISO PMID:32753933
- Mbd4: susceptibility, ISO PMID:15205355; ISO PMID:25162968
- Mgmt: ISO from CTD PMID:25520135 | disease progression, ISO PMID:21674174
- Mir10a: ISO PMID:32997362
- Mir127: ISO PMID:27645894
- Mir193a: exacerbates, ISO PMID:27203740
- Mir217: ISO from CTD PMID:25538231
- Mir31: ameliorates, IMP PMID:32123074; ISO PMID:21658006
- Mir423: ISO from CTD PMID:24205249
- Mir494: ISO PMID:25480402
- Mlh1 (mutL homolog 1): disease progression, ISO PMID:21674174
- Mmp14: ISO PMID:24789592
- Mmp2 (matrix metallopeptidase 2): ISO PMID:24789592
- Mmp9 (matrix metallopeptidase 9): ISO PMID:24789592
- Msh2: ISO PMID:22265839; ISO PMID:24366688 | disease progression, ISO PMID:21674174
- Mt1a: ISO from CTD PMID:16543248
- Nfe2l2: ISO from CTD PMID:25151357
- Notch1: ISO from CTD PMID:25151357
- Notch2: ISO from CTD PMID:25151357
- Notch3: ISO from CTD PMID:25151357
- Ogg1: ISO from CTD PMID:38467300
- Pagr1: ISO PMID:33833989
- Pbx3: ISO PMID:32449803
- Pfn1: ISO from CTD PMID:21517111
- Plce1: ISO from CTD PMID:20729852
- Prdx1: ISO from CTD PMID:21517111
- Psmb9: disease progression, ISO PMID:19492245
- Psme1 (proteasome activator subunit 1): ISO from CTD PMID:21517111
- Psme2: ISO from CTD PMID:21517111
- Ptch1: disease progression, ISO PMID:16475698
- Ptgs2: ISO from CTD PMID:15756444
- Ptprt (protein tyrosine phosphatase, receptor type, T): susceptibility, ISO PMID:25967969
- Rb1: ISO from CTD PMID:25151357
- Rictor: ISO PMID:30119206 | disease progression, ISO PMID:32642408 | severity, ISO PMID:28132115
- Rnf6: ISO from ClinVar; ISO from OMIM
- Runx1: ISO PMID:30666517
- Runx2: ISO PMID:18500170
- Runx3: disease progression, ISO PMID:18500170
- Sall4: ISO from CTD PMID:30431698
- Serpinb3: ISO from CTD PMID:21517111
- Setd5: disease progression, ISO PMID:31981592
- Sfn: ISO from CTD PMID:21517111
- Slc16a10: ISO PMID:33609949
- Slc1a5: ISO PMID:33609949 | disease progression, ISO PMID:26936531
- Slc39a6: ISO from CTD PMID:23644492
- Slc52a3: ISO from CTD PMID:20729853
- Slc7a5: ISO PMID:33609949 | disease progression, ISO PMID:26936531; ISO PMID:31726270
- Socs1: ISO PMID:31728180 | severity, ISO PMID:21385099 | treatment, ISO PMID:28233302
- Sod2 (superoxide dismutase 2): ISO from CTD PMID:18167182
- Sox2: ISO from CTD PMID:19801978
- Spen: ISO PMID:33363385
- Stim1: exacerbates, ISO PMID:31843504
- Sting1: ISO from CTD PMID:25129146
- Sult1a1: ISO PMID:12455060
- Tagln: ISO from CTD PMID:21517111
- Tap1: ISO PMID:19492245
- Tap2: ISO PMID:19492245
- Tcn2: ISO from CTD PMID:29379198
- Tert: ISO PMID:15112252 | susceptibility, ISO PMID:26716642
- Tet2: ISO PMID:26093090; ISO PMID:27050164 | severity, ISO PMID:26873401
- Tet3: ISO PMID:27050164
- Tgfbr2: ISO from OMIM
- Tnfaip3: severity, ISO PMID:28197630
- Tnfaip8: ISO from CTD PMID:21969086
- Tnxb: ISO from CTD PMID:29379198
- Tp53: ISO from CTD PMID:16543248; ISO from CTD PMID:25151357; ISO PMID:28789369
- Tpi1 (triosephosphate isomerase 1): ISO from CTD PMID:21517111
- Tpm1: ISO from CTD PMID:21517111
- Tpm2 (tropomyosin 2): ISO from CTD PMID:21517111
- Txndc17: ISO from CTD PMID:21517111
- Tymp: ISO from CTD PMID:11641616
- Usp8: ISO from CTD PMID:35022897
- Uty: ISO PMID:25151357
- Ventx (VENT homeobox): ISO from CTD PMID:30431698
- Wrap53: disease progression, ISO PMID:24626331
- Wwox: ISO from OMIM; ISO PMID:11956080; ISO from ClinVar PMID:16199547; 1 more
- Xpo1 (exportin 1): ISO PMID:24898882 | exacerbates, ISO PMID:25148895
- Xrcc1: ISO from CTD PMID:16639733 | susceptibility, ISO PMID:25710005 | treatment, ISO PMID:27123143; ISO PMID:28356949
- Zcchc12: ISO from CTD PMID:30431698

Shown not to apply (4):
- Gstm1 : no association, ISO PMID:17916905
- Xrcc1 : no association, ISO PMID:11400117
- Clptm1l : no association, ISO PMID:24386361
- Tert : no association, ISO PMID:25007268

Identifier: DOID:3748
Synonyms: esophageal squamous cell carcinoma; oesophagus squamous cell carcinoma; SCC of esophagus; SCC of oesophagus; squamous cell carcinoma of esophagus
Parent terms: is a esophageal carcinoma; is a squamous cell carcinoma; is a Aerodigestive Tract Squamous Cell Carcinoma
